Transcription factor: SP2 (Sp2 transcription factor) (part 6 of 7)
Species: Homo sapiens
Database: UniBind robust binding sites
Method: ChIP-seq peaks with a well-placed motif match, within 1000 bases of a transcription start site; from most of the collection's experiments

Genes with a site, most supported first, continued:
ENSG00000225173, ENSG00000224157, TRIM27, GABBR1, HLA-F, ENSG00000225864, AL645939.4, AL645939.5, HLA-A, ENSG00000227766, PPP1R11, TRIM15, TRIM26, HCG18, ENSG00000270604, HLA-E, LINC02569, PRR3, GNL1, ABCF1, ENSG00000290047, MRPS18B, PPP1R10, ATAT1, C6orf136,
PPP1R18, NRM, MDC1, FLOT1, ENSG00000272273, DDR1, GTF2H4, ENSG00000288473, VARS2, CCHCR1, HCG27, AL662844.4, HLA-C, ENSG00000288813, HCP5, ENSG00000233902, DDX39B, DDX39B-AS1, ATP6V1G2-DDX39B, PRRC2A, ENSG00000289375, APOM, BAG6, C6orf47, CSNK2B,
GPANK1, ENSG00000263020, ABHD16A, DDAH2, VWA7, VARS1, LSM2, HSPA1A, HSPA1L, ZBTB12, SKIC2, NELFE, WHR1, DXO, FKBPL, PPT2, PPT2-EGFL8, LOC100507547, ENSG00000285085, AL662884.1, PBX2, GPSM3, PSMB8-AS1, PSMB8, PSMB9,
TAP1, BRD2, RPL32P1, HLA-DPA1, SLC39A7, RXRB, HSD17B8, PFDN6, WDR46, RGL2, ENSG00000289100, KIFC1, PHF1, CUTA, ITPR3, UQCC2, NUDT3, RPS10, RPS10-NUDT3, PACSIN1, BLTP3A, SCUBE3, TEAD3, CLPSL2, LHFPL5,
MAPK13, SRSF3, CDKN1A, DINOL, MDGA1, BTBD9, GLO1, SAYSD1, KCNK5, LINC01276, FOXP4, FOXP4-AS1, TOMM6, TAF8, C6orf132, TRERF1, TBCC, BICRAL, RPL7L1, PEX39, GNMT, SRF, DNPH1, TTBK1, CRIP3,
DLK2, LRRC73, AL136131.3, SCIRT, AARS2, ENSG00000237530, RUNX2, RCAN2, RCAN2-DT, PLA2G7, C6orf141, PGK2, LOC101927020, TRAM2, TRAM2-AS1, TMEM14A, GSTA4, RN7SK, FBXO9, LOC128031835, LRRC1, LRRC1-DT, SACK1B, HMGCLL1, ENSG00000231441,
BEND6, BAG2, ENSG00000226803, RAB23, PHF3, SMAP1, OGFRL1, RIMS1, MTO1, COL12A1, COX7A2, SENP6, HMGN3-AS1, TPBG, ENSG00000286875, DOP1A, ME1, PRSS35, SNAP91, CEP162, SNX14, SNHG5, ENSG00000213204, CFAP206, CNR1,
PM20D2, PM20D2-AS1, UBE2J1, RRAGD, ANKRD6, GPR63, KLHL32, FBXL4, USP45, CCNC, ASCC3, ENSG00000260000, HACE1, LIN28B, PRDM1, CRYBG1, RTN4IP1, QRSL1, BEND3, SOBP, NR2E1, FOXO3, ARMC2, MICAL1, SLC60A2,
SLC60A2-DT, LAMA4, HS3ST5, NT5DC1, LOC124901385, DSE, TSPYL1, RWDD1, ENSG00000289304, DCBLD1, SLC35F1, GJA1, RNF217, HDDC2, HEY2-AS1, NCOA7, RSPO3, RNF146, ECHDC1, MTCL3, ENSG00000255330, SAMD3, TMEM200A, AKAP7, ENPP1,
EYA4, MYB, AHI1, AHI1-DT, LOC124901408, MAP3K5, TNFAIP3, ENSG00000237499, PERP, LOC124900217, REPS1, ABRACL, CITED2, ENSG00000234147, ADGRG6, HIVEP2, ENSG00000232618, AIG1, ENSG00000229017, PHACTR2, STX11, UTRN, EPM2A, AL023806.1, FBXO30,
EPM2A-DT, ADGB, ADGB-DT, SAMD5, UST, TAB2, GINM1, PCMT1, PPP1R14C, AKAP12, SYNE1, RGS17, CNKSR3, LOC101928868, ENSG00000288520, ZDHHC14, AL117344.2, EZR, MAP3K4, MAP3K4-AS1, AGPAT4, C6orf118, ENSG00000112541, LINC00602, TBXT,
LNCDAT, AFDN, LINC01558, AL606970.1, SMOC2, PHF10, AL354892.1, FAM120B, DLL1, LINC03014, LINC03015, FAM20C, PDGFA, PDGFA-DT, AC073957.1, AC073957.2, GPER1, TMEM184A, PSMG3, PSMG3-AS1, AC072054.1, RNF216P1, SLC29A4, TNRC18, ENSG00000290091,
LINC02983, ENSG00000273084, AC006483.2, ENSG00000235944, ENSG00000291099, CCZ1, CYTH3, GRID2IP, ZNF12, ICA1, ENSG00000229970, ENSG00000244239, AHR, LOC101927609, ENSG00000283321, HDAC9, TWIST1, AC003986.3, ITGB8, SP8, CDCA7L, IGF2BP3, GSDME, MIR148A, AC010719.1,
ENSG00000288962, NFE2L3, CBX3, HNRNPA2B1, SNX10-AS1, LINC02981, ENSG00000253552, HOXA4, HOXA6, HOXA10, HOXA10-HOXA9, HOXA11, HOXA11-AS, ENSG00000273961, ENSG00000276496, ENSG00000277966, ENSG00000278334, ENSG00000278020, HOXA13, ENSG00000243766, ENSG00000276609, JAZF1, ENSG00000234336, CPVL, CHN2,
AC004593.2, PLEKHA8, MTURN, LOC105375216, MINDY4, AVL9, ENSG00000237004, KBTBD2, RP9P, NT5C3A, RP9, DPY19L1, DPY19L2P1, ENSG00000231916, AMPH, GLI3, ENSG00000290065, HECW1, AC005537.1, URGCP, URGCP-MRPS24, LINC00957, ENSG00000285596, ENSG00000290758, TMED4,
AC004938.2, ZMIZ2, NACAD, SEPTIN7P2, ENSG00000291208, TNS3, UPP1, FIGNL1, ENSG00000290114, ENSG00000218586, EGFR, VOPP1, SUMF2, LOC650226, LINC02848, AC092634.4, ZNF727, ENSG00000285544, ENSG00000239985, CCT6A3P, ENSG00000272693, VKORC1L1, CRCP, ENSG00000290090, LINC00174,
LINC03011, RABGEF1P1, AUTS2, CT66, POM121, PMS2P7, STAG3L3, MLXIPL, VPS37D, ENSG00000225969, CLDN3, CLDN4, LIMK1, EIF4H, CLIP2, ENSG00000287815, ENSG00000277072, ENSG00000289346, ENSG00000290833, RCC1L, GTF2IRD2B, PMS2P3, SRRM3, HSPB1, YWHAG,
LINC03009, GSAP, ENSG00000273341, MAGI2-AS3, CACNA2D1, ELAPOR2, ADAM22, DPY19L2P4, AKAP9, GATAD1, TMBIM7P, CDK6, CALCR, TFPI2, ENSG00000234695, BET1, PPP1R9A, PON2, ASNS, CCZ1P1, ENSG00000284707, BHLHA15, TMEM130, TRRAP, ZSCAN25,
ZNF3, TAF6, CNPY4, CASTOR3P, PMS2P1, ENSG00000272752, ENSG00000290682, PCOLCE, MOSPD3, TFR2, GIGYF1, EPHB4, TRIP6, MIR6875, UFSP1, ACHE, TRIM56, SERPINE1, ENSG00000232445, SH2B2, PRKRIP1, ORAI2, ALKBH4, LRWD1, MIR5090,
POLR2J3-UPK3BL2, POLR2J3, ENSG00000270249, NAPEPLD, DPY19L2P2, RELN, LHFPL3, SRPK2, PUS7, RINT1, ATXN7L1, SYPL1, DUS4L, COG5, DUS4L-BCAP29, BCAP29, AC004839.2, DLD, LAMB1, NRCAM, IMMP2L, TMEM168, GPR85, FOXP2, MDFIC,
CAV2, CAV2-DT, CAV1, MET, CAPZA2, ANKRD7, FEZF1, FEZF1-AS1, CADPS2, NDUFA5, TMEM229A, AC006148.1, GPR37, GRM8, ARF5, ENSG00000292309, PRRT4, IMPDH1, HILPDA, HILPDA-AS1, ENSG00000273184, METTL2B, ENSG00000273270, CCDC136, KCP,
IRF5, SMO, SMKR1, TMEM209, LINC-PINT, MKLN1, MKLN1-AS, BPGM, CALD1, WDR91, CNOT4, NUP205, ZC3HAV1, UBN2, KDM7A, KDM7A-DT, SLC37A3, DENND2A, ENSG00000285904, ADCK2, BRAF, AGK, AGK-DT, EPHB6, GSTK1,
FAM131B, LOC154761, CUL1, AC005229.4, ZNF786, ZNF212, AC073314.1, ACTR3C, LRRC61, ENSG00000188707, CDK5, SLC4A2, FASTK, AGAP3, GBX1, SMARCD3, PRKAG2, GALNT11, Metazoa_SRP, PAXIP1, PAXIP1-DT, CNPY1, AC008060.2, RBM33, RBM33-DT,
AC009403.2, ZNF596, ENSG00000223508, AC004908.2, ENSG00000288985, FBXO25, TDRP, CLN8, KBTBD11-OT1, MYOM2, MCPH1, MCPH1-DT, AGPAT5, ENSG00000249898, GS1-24F4.2, XKR5, FAM86B3P, CLDN23, ERI1, PPP1R3B, ENSG00000248538, SOX7, XKR6, MTMR9, AF131216.4,
TDH-AS1, FAM167A, GATA4, NEIL2, FAM86B1, AC145124.1, LONRF1, TRMT9B, DLC1, C8orf48, TUSC3, FGF20, ZDHHC2, VPS37A, CNOT7, MTMR7, SLC7A2, PDGFRL, MTUS1, PSD3, SH2D4A, CSGALNACT1, LPL, ATP6V1B2, GFRA2,
XPO7, FHIP2B, HR, HRURF, BMP1, PIWIL2, ENSG00000254064, SLC39A14, SORBS3, C8orf58, LOC105379321, RHOBTB2, RHOBTB2-AS1, TNFRSF10B, TNFRSF10B-AS1, TNFRSF10D, LOXL2, ENTPD4, NKX3-1, AC107373.2, AC107373.3, DOCK5, EBF2, PNMA2, STMN4,
CLU, SCARA3, PBK, LOC100130612, ZNF395, EXTL3-AS1, DUSP4, RBPMS, RBPMS-AS1, GTF2E2, GSR, TEX15, WRN, ENSG00000247134, RNF122, AC124067.1, RAB11FIP1, DDHD2, AC084024.4, NSD3, AC087623.2, TACC1, PLEKHA2, SFRP1, ENSG00000271938,
ENSG00000289603, PLAT, IKBKB, IKBKB-DT, SLC20A2, SMIM19, RNF170, HOOK3, MIR4469, HGSNAT, ASNSP1, ALKAL1, LYPLA1, XKR4, BPNT2, UBXN2B, NSMAF, RAB2A, ENSG00000251396, NKAIN3, YTHDF3, ENSG00000270673, ARMC1, PDE7A, ENSG00000272192,
RRS1, RRS1-DT, TCF24, ARFGEF1, ARFGEF1-DT, C8orf34, C8orf34-AS1, SLCO5A1, SLCO5A1-AS1, TRAM1, LACTB2-AS1, MSC, MSC-AS1, KCNB2, RDH10-AS1, STAU2, CRISPLD1, CASC9, PEX2, ENSG00000288756, ZBTB10, ZNF704, ZFAND1, LRRCC1, E2F5,
AC011773.1, ENSG00000260493, CA13, ENSG00000258256, CA2, ENSG00000253549, WWP1-AS1, RIPK2, PARAIL, TMEM64, LOC124906712, PIP4P2, RUNX1T1, RBM12B, RBM12B-DT, RBM12B-AS1, TMEM67, PLEKHF2, CFAP418, CFAP418-AS1, CPQ, ERICH5, NIPAL2, STK3, SPAG1,
ENSG00000253395, ENSG00000253669, BAALC, ENSG00000236939, CTHRC1, ENSG00000253477, RIMS2, ZFPM2, OXR1, ENSG00000253582, TMEM74, SYBU, ENSG00000248050, AARD, SNTB1, ENSG00000272502, HAS2-AS1, ZHX2, ENSG00000272384, FBXO32, TMEM65, TYW2, CASC11, ASAP1, KHDRBS3,
AC040914.1, KCNK9, PEG13, TRAPPC9, PTK2, GPR20, ARC, ENSG00000289411, THEM6, LNCOC1, LY6E, ENSG00000247317, LY6S-AS1, TOP1MT, ZC3H3, RN7SKP175, AC067930.8, GSDMD, NAPRT, ENSG00000279605, EEF1D, TIGD5, PYCR3, GFUS, ZNF623,
SACK1H, IQANK1, SCRIB, NRBP2, PLEC, GRINA, HSF1, BOP1, VPS28, TONSL, KIFC2, TMEM276-ZFTRAF1, TMEM276, GPT, ARHGAP39, ZNF251, RPL8, MIR6850, KANK1, LOC124902108, DMRT3, VLDLR, VLDLR-AS1, GLIS3, ENSG00000228322,
SLC1A1, AK3, AL353151.2, JAK2, PLGRKT, CD274, LINC02851, ENSG00000288876, NFIB-AS1, NFIB, ZDHHC21, BNC2, SAXO1, RRAGA, HAUS6, DENND4C, ACER2, AL391834.3, MLLT3, KLHL9, CDKN2A, CDKN2B-AS1, AL449423.1, CDKN2B, DMRTA1,
ELAVL2, C9orf72, RIGI, TOPORS, ENSG00000288684, SMU1, B4GALT1, B4GALT1-AS1, ANKRD18B, UBE2R2, UBAP1, CNTFR, RPP25L, GALT, ENSG00000258728, PIGO, PIGO-AS1, RUSC2, ENSG00000288586, LOC101926948, CCDC107, RMRP, ARHGEF39, RECK, GLIPR2,
RNF38, MELK, GRHPR, EXOSC3, ENSG00000229273, GLIDR, FRG1HP, BX255923.1, PGM5P2, LOC105376060, RNA5SP283, LINC01410, AL512625.3, LOC124906869, ENSG00000184523, AL512625.2, ZNF658, PGM5, PIP5K1B, TJP2, ENTREP1, APBA1, AL162412.1, PTAR1, MAMDC2,
SMC5, ENSG00000268364, LINC01504, RORB, TRPM6, CARNMT1, NMRK1, OSTF1, RFK, GCNT1, PRUNE2, VPS13A, VPS13A-AS1, GNAQ, RASEF, AL499602.1, FRMD3, IDNK, UBQLN1, UBQLN1-AS1, GKAP1, LOC124900638, QNG1, AGTPBP1, AL353743.2,
KIF27P2, GAS1, DAPK1, CTSL, ENSG00000287750, SPIN1, LOC124902204, NXNL2, S1PR3, SEMA4D, GADD45G, ENSG00000285907, DIRAS2, AUH, ROR2, CENPP, NOL8, ANKRD19P, LOC101929748, ENSG00000288271, FGD3, SUSD3, NINJ1, FAM120AOS, BARX1,
BARX1-DT, PTPDC1, ZNF169, LINC02603, SLC71A2, SLC35D2, PRXL2C, ZNF510, SLC71A3P, TDRD7, AL512590.3, TMOD1, XPA, TRIM14, CORO2A, GALNT12, LOC124902229, SEC61B, ALG2, NR4A3, STX17, ENSG00000255145, TMEFF1, ALDOB, ENSG00000270982,
NIPSNAP3A, SLC44A1, FSD1L, TMEM38B, ENSG00000289987, KLF4, TMEM245, TXN, ECPAS, GNG10, PTBP3, KIAA1958, ENSG00000230185, ZFP37, ENSG00000285115, SLC31A2, HDHD3, TNC, TRAF1, GSN, GGTA1, DAB2IP, RC3H2, STRBP, DENND1A,
LHX2-AS1, LHX2, AC006450.1, ADGRD2, NR6A1, WDR38, PPP6C, AL161731.1, ANGPTL2, ZNF79, NIBAN2, STXBP1, AK1, ST6GALNAC4, DPM2, SPTAN1, LOC101929270, SET, ENSG00000234705, PKN3, LRRC8A, KYAT1, PHYHD1, SH3GLB2, AL161785.2,
LINC01503, AL353803.4, LOC124900275, C9orf50, PRRX2, PTGES, ENSG00000288956, ASS1, FIBCD1, AIF1L, NUP214, FAM78A, PRRC2B, NTNG2, TTF1, RPL7A, REXO4, OLFM1, PAEPP1, ENSG00000290889, UBAC1, GPSM1, INPP5E, DIPK1B, RABL6,
FBXW5, C8G, CLIC3, NPDC1, ENTPD2, UAP1L1, MIR3621, TMEM203, NDOR1, MIR7114, ARRDC1, ENSG00000283411, MT-ND1, MT-TL1, PLCXD1, PPP2R3B, AL732314.6, AL672277.1, SLC25A6, ENSG00000169093, ENSG00000289620, CD99P1, MIR6089, LINC03112, CD99,
STS, PUDP, MIR4767, TBL1X, ARHGAP6, PRPS2, RAB9A, GPM6B, GEMIN8, PIR, CA5B, ZRSR2, TXLNG, REPS2, NHS, RAI2, SCML2, PPEF1, SH3KBP1, RPS6KA3, TAB3, PRRG1, ENSG00000250349, SRPX, LOC124905176,
ENSG00000238123, ENSG00000289570, BCOR, ENSG00000223714, DDX3X, CASK, ENSG00000231566, ZNF674-AS1, ZNF674, CHST7, SLC9A7, ZNF41, ENSG00000196741, ENSG00000235636, ZNF81, KCND1, CCDC120, GPKOW, ENSG00000289245, ENSG00000279422, PLP2, ENSG00000286181, ENSG00000290184, DGKK, NUDT10,
NUDT11, GPR173, TSPYL2, FAM120C, FGD1, MAGED2, TRO, USP51, ENSG00000227486, UBQLN2, NBDY, SPIN3, MSN, AR, OPHN1, STARD8, FOXO4, CXorf65, NHSL2, RPS4X, PHKA1, NAP1L2, XIST, ENSG00000278039, FTX,
ENSG00000277922, SLC16A2, RLIM, PBDC1, ATRX, APOOL, CHM, DACH2, FAM133A, NAP1L3, PCDH19, XKRX, ARMCX3, ARMCX2, ZMAT1, GPRASP2, BEX1, BEX4, TCEAL8, BEX2, TCEAL3, TCEAL1, MORF4L2, ENSG00000231154, RAB9B,
ZCCHC18, ESX1, RADX, ENSG00000289923, TSC22D3, NCBP2L, COL4A5, COL4A6, IRS4, ENSG00000237863, NXT2, TMEM164, ALG13, LRCH2, PLS3, DOCK11, IL13RA1, LONRF3, PGRMC1, NKRF, ENSG00000289864, SEPTIN6, ENSG00000279601, SOWAHD, ZBTB33,
TMEM255A, THOC2, UTP14A, ENSG00000235189, AIFM1, AL139234.1, ZNF280C, RBMX2, STK26, RAP2C, RAP2C-AS1, MBNL3, GPC4, HPRT1, LINC00629, SMIM10, RTL8B, FHL1, MAP7D3, ENSG00000291054, FGF13, FGF13-AS1, HAPSTR2, LDOC1, SPANXA2-OT1,
FMR1, FMR1-AS1, ENSG00000274086, IDS, EOLA1, ENSG00000241489, MAMLD1, MTMR1, CD99L2, VMA21, AF274853.1, GABRQ, ENSG00000260081, CCNQ, SLC6A8, ABCD1, PDZD4, L1CAM, GDI1, UBL4A, EEF1A1P31, FUNDC2, CMC4, BRCC3, MTCP1,
RAB39B, MTCO3P12, MTATP8P1, MTATP6P1, HES4, LINC01342, TTLL10, TTLL10-AS1, MIR6726, AL139287.1, TMEM278, VWA1, LINC01770, CDK11A, ENSG00000227775, GABRD, AL590822.1, ENSG00000225931, CHD5, GPR153, ESPN, SLC45A1, ENSG00000289914, CENPS, CENPS-CORT,
AL139424.1, PEX14, CASZ1, TARDBP, ANGPTL7, DRAXIN, MIR4632, VPS13D, AC254633.1, KAZN, PLEKHM2, FBLIM1, ENSG00000237276, CROCCP2, RNU1-2, CROCC, IGSF21, MICOS10, LOC124903871, ENSG00000289402, KIF17, NBPF3, ALPL, LINC02596, HSPG2,
ENSG00000279625, EPHB2, MDS2, PITHD1, ELOA-AS1, GRHL3, ENSG00000232298, LDLRAP1, EXTL1, FAM110D, C1orf232, ZNF593OS, CATSPER4, RPS6KA1, MIR1976, ENSG00000290006, ZDHHC18, SFN, NR0B2, SLC9A1, SYTL1, MAP3K6, ENSG00000233975, PTAFR, ENSG00000270605,
MED18, SNHG12, SNORA16A, OPRD1, PUM1, NKAIN1, COL16A1, ADGRB2, AL049795.2, CCDC28B, TSSK3, FAM229A, AC114489.1, TMEM54, CSMD2, DLGAP3, TFAP2E-AS1, PSMB2, TEKT2, LOC100128093, TRAPPC3, LSM10, MEAF6, RSPO1, CDCA8,
FHL3, RHBDL2, NDUFS5, BMP8A, LINC02811, PPT1, COL9A2, ZNF684, KCNQ4, SCMH1, AC093151.8, CLDN19, PTPRF, LOC107984948, RNU5D-1, DYNLT4, BTBD19, ENSG00000290041, RNU5E-6P, ZSWIM5, MMACHC, CCDC163, LRRC41, UQCRH, LINC00853,
ENSG00000225506, TRABD2B, EPS15-AS1, ZFYVE9, SCP2, LRP8, ENSG00000225675, LDLRAD1, ENSG00000287582, ACOT11, KANK4, ITGB3BP, EFCAB7, ROR1, IL12RB2, GNG12-AS1, GNG12, WLS, LRRC40, LINC03102, PTGER3, ENSG00000235079, RABGGTB, NEXN, NEXN-AS1,
DNAJB4, AC103591.3, PRKACB, ENSG00000271576, SAMD13, RPF1, DDAH1, CCN1, ZNHIT6, COL24A1, ENSG00000289544, FNBP1L, DNTTIP2, ARHGAP29, PLPPR5, PLPPR5-AS1, RTCA, ENSG00000224616, SLC30A7, ENSG00000225938, S1PR1, ELAPOR1, CFAP276, MYBPHL, GNAI3,
ENSG00000290117, GNAT2, GSTM2, KCNC4-DT, WNT2B, RHOC, OLFML3, SYT6, TSPAN2, AL359915.1, LINC01780, NBPF8, RNVU1-4, AC239800.2, ENSG00000233586, AC246785.3, SRGAP2B, RUMY4, ENSG00000281571, AC239860.4, NUDT17, ENSG00000291242, RNVU1-8, FMO5, BCL9,
ENSG00000234283, ENSG00000280649, RNVU1-27, NBPF9, AC242842.1, ENSG00000284964, LOC124904411, H2BC18, H3C13, LOC107985203, GOLPH3L, BNIPL, TIPE2, PSMD4, RFX5, RFX5-AS1, SELENBP1, CELF3, ENSG00000238279, S100A16, S100A14, LOC343052, AL358472.3, LENEP, EFNA3,
EFNA1, ENSG00000273088, THBS3, MIR6738, MEX3A, TMEM79, SMG5, GLMP, ENSG00000289593, GPATCH4, AL590666.3, PRCC, ENSG00000290105, NR1I3, AL831711.1, ATF6, ATF6-DT, NOS1AP, FAM78B, MAEL, ILDR2, PRRX1, C1orf220, RALGPS2, ENSG00000273062,
ANGPTL1, ENSG00000289432, COX5BP8, CACNA1E, RNASEL, LAMC1, ENSG00000273004, C1orf53, MROH3P, MIR5191, PTPN7, TMEM183A, ADORA1, ENSG00000234775, LINC01353, ATP2B4, ZC3H11A, ZBED6, PLEKHA6, ENSG00000226330, AL512306.3, MIR135B, LEMD1, AVPR1B, AVPR1B-DT,
IKBKE, AC244034.2, C1orf116, PLXNA2, UTP25, SYT14, SERTAD4, TRAF5, LPGAT1, LPGAT1-AS1, PACC1, AC092803.1, AC092803.4, ENSG00000237980, ANGEL2, SMYD2, LINC02869, EPRS1, RAB3GAP2, C1orf115, CAPN2, TP53BP2, ENSG00000288999, NVL, AL591895.1,
LEFTY1, ENSG00000272562, ENSG00000270598, LIN9, STUM, ITPKB, WNT3A, IBA57-DT, H2AC25, H2BC26, RNA5S6, RNA5S11, GALNT2, GNPAT, FSAF1, EGLN1, AL360006.1, AL355472.3, TARBP1, IRF2BP2, LINC01132, TOMM20, GNG4, ENSG00000229291, LGALS8,
LGALS8-AS1, ACTN2, CHRM3, RNU5F-8P, PLD5, KIF26B, ENSG00000229703, ZMYND11, GTPBP4, AL359878.1, ADARB2, RNU6-889P, PFKP, PITRM1-AS1, ASB13, IL15RA, RBM17, ENSG00000278982, CDC123, NUDT5, CAMK1D, BEND7, ENSG00000227175, ENSG00000235410, FAM107B,
VIM, ST8SIA6, GPR158, LOC101929073, ANKRD26, AL160291.1, RNU6-1067P, SVIL, MTPAP, AL590068.1, ZEB1, EPC1-AS1, ENSG00000287528, ENSG00000290535, SEPTIN7P9, ZNF37BP, LINC02633, ZNF32, PARGP1, TIMM23, LINC00842, AC245041.2, SGMS1, ENSG00000226200, DKK1,
PRKG1-AS1, PHYHIPL, FAM13C, AL592430.2, ENSG00000254271, LINC00845, CABCOCO1, ENSG00000228065, CTNNA3, AL133551.1, TET1, NEUROG3, LOC101929021, FAM241B, ADAMTS14, SGPL1, ENSG00000289738, LINC02622, SLC29A3, CDH23, VSIR, ENSG00000289592, CHST3, NUDT13, ENSG00000288559,
CFAP70, ZSWIM8, AC010997.3, ENSG00000225652, ENSG00000233871, AL133481.1, AL512662.2, NRG3, AL096706.1, GRID1, ENSG00000271880, ENSG00000272734, AL136982.7, SHLD2, LINC00863, AL138767.1, ACTA2-AS1, FAS, ACTA2, IFIT5, SLC16A12, PPP1R3C, CPEB3, MARCHF5, EXOC6,
MYOF, LGI1, PLCE1, PDLIM1, SLIT1, PGAM1, MARVELD1, CRTAC1, HPS1, HPS1-AS1, ENSG00000289758, CNNM1, NKX2-3, DNMBP, PAX2, SEMA4G, PSD, MIR146B, PCGF6, CALHM1, CALHM3, LOC102724351, SLK, ENSG00000289744, ITPRIP,
ENO4, EMX2, GRK5, ENSG00000289966, PLPP4, ATE1, ENSG00000226864, AC063960.1, TACC2, PLEKHA1, HTRA1, ENSG00000285955, FAM24B, C10orf88B, HMX2, NKX1-2, LHPP, FAM53B, JAKMIP3, DPYSL4, PWWP2B, KNDC1, MIR202HG, MIR202, AL592071.1,
CALY, ENSG00000254536, CYP2E1, MIR6743, PGGHG, AC136475.3, AC136475.2, IFITM3, B4GALNT4, PTDSS2, LOC124906938, CDHR5, DEAF1, EPS8L2, GATD1, GATD1-DT, CRACR2B, AP2A2, ENSG00000287935, PRR33, INS, KCNQ1OT1, PHLDA2, CARS1, AC108448.3,
OSBPL5, TRPC2, RRM1, TRIM6, TRIM6-TRIM34, TRIM34, CCKBR, DCHS1, SCUBE2, KC877392.1, DKK3, PTH, RRAS2, COPB1, ABCC8, ENSG00000287898, FANCF, CCDC34, PAX6, HIPK3, KIAA1549L, TRIM44, COMMD9, AC068205.2, LOC100507384,
MAPK8IP1, LARGE2, F2, LRP4, SPI1, PTPRJ, YPEL4, PRPF19, ENSG00000257052, MYRF, MYRF-AS1, MIR1908, SCGB1D2, WDR74, RNU2-2, CHRM1-AS1, FLRT1, AP000721.2, FERMT3, PLCB3, RPS6KA4, ENSG00000289058, ENSG00000270775, ENSG00000255200, POLA2,
ENSG00000285816, AP000944.6, DPF2, FRMD8, ENSG00000290057, ENSG00000290061, AP000769.2, ENSG00000279093, FAM89B, AP5B1, AP006287.2, CNIH2, ENSG00000245156, AP001107.2, BRMS1, AP001107.5, NPAS4, CABP4, ENSG00000254610, ENSG00000290995, LRP5, CPT1A, FGF19, AP007216.1, ANO1,
SHANK2, ALG1L9P, CLPB, PDE2A-AS1, ENSG00000199975, AP001372.3, RNF169, ARRB1, SERPINH1, WNT11, EMSY-DT, GAB2, DDIAS, CCDC89, PRSS23, MIR3166, AMOTL1, SRSF8, BIRC3, BIRC2, ENSG00000288833, DYNC2H1, PDGFD, ALKBH8, CUL5,
AP003307.1, RDX, ARHGAP20, POU2AF3, PPP2R1B, LINC02762, NCAM1-AS2, ZW10, USP28, ENSG00000289230, REXO2, AP003174.1, ENSG00000256717, ENSG00000279771, SCN4B, MPZL3, AP001267.2, PHLDB1, ENSG00000255239, BCL9L, ENSG00000254909, NLRX1, ENSG00000289553, NECTIN1, ENSG00000254854,
LOC107984399, ENSG00000271022, ADAMTS8, LOC105369576, JAM3, IQSEC3, SLC6A12-AS1, WNT5B, FBXL14, AC005865.2, PRMT8, THCAT155, ENSG00000272921, ANO2, PLEKHG6, LTBR, ACRBP, PTMS, C12orf57, RNU7-1, U47924.2, C1R, SLC2A3, FAM66C, LINC02470,
KLRK1-AS1, SMIM10L1, AC134349.1, AC008115.1, DDX47, RPL37AP9, PTPRO, BCAT1, ENSG00000255921, RASSF8, RASSF8-AS1, BHLHE41, TM7SF3, BMAL2, AC009511.2, TSPAN11, DENND5B, LRRK2, LINC01779, YAF2, TMEM117, ENSG00000273015, PCED1B, AC121338.2, TMEM106C,
ENSG00000279840, ASB8, CCDC184, CCNT1, DRC2, RPL32P27, WNT10B, WNT1, AQP6, ASIC1, GPD1, DIP2B, LETMD1, FIGNL2, ATG101, SMIM41, AC025259.1, KRT80, AC121757.1, KRT75, TNS2, LOC122455340, PFDN5, ENSG00000288663, LINC03233,
ENSG00000275589, HOTAIR, HOXC-AS1, ENSG00000250432, AC023794.6, SMUG1, ENSG00000258086, NCKAP1L, PDE1B, LACRT, TMT1B, DGKA, MYL6, MYL6B-AS1, RBMS2, ACKR5, ZBTB39, NAB2, MIR1228, SHMT2, AC137834.2, INHBE, LOC124902947, ARHGAP9, MARS1,
LINC03235, MIRLET7I, LINC01465, PPM1H, AVPR1A, ENSG00000279444, DPY19L2, AC135279.4, AC026124.2, MSRB3, HMGA2, DYRK2, RAB3IP, RAB3IP-DT, PTPRB, ZFC3H1, THAP2, TPH2, ENSG00000258048, ACSS3, METTL25, CCDC59, LRRIQ1, TSPAN19, DUSP6,
GALNT4, ENSG00000270344, PLXNC1, TMCC3, NR2C1, USP44, AC063948.1, CHPT1, AC079907.1, C12orf42, ENSG00000257681, AC089983.2, APPL2, AC078874.1, NUAK1, AC079174.1, ENSG00000258072, WSCD2, SART3, SSH1, ALKBH2, MYO1H, TRPV4, MIR4497, ENSG00000286220,
ENSG00000290863, LINC01404, MAPKAPK5, MAPKAPK5-AS1, ENSG00000292259, CFAP73, MED13L, AC125603.3, HRK, LINC02423, RNU4-1, SIRT4, TRIAP1, GATC, COQ5, AC069234.4, C12orf43, MIR7107, AC084018.2, LINC01089, SETD1B, CCDC62, ENSG00000280120, CDK2AP1, RILPL1,
GTF2H3, EIF2B1, AC073593.2, BRI3BP, TMEM132B, RAN, ENSG00000256151, ENSG00000279153, AC137590.2, GALNT9, ENSG00000280311, ZNF605, LOC124903064, TUBA3C, TUBA3C-DT, ENSG00000238132, PSPC1, IL17D, AL161772.1, LATS2, LINC00327, LSP1P1, ENSG00000276958, ATP8A2, GSX1,
PDX1, B3GLCT, RFC3, CCDC169, CCDC169-SOHLH2, SPART-AS1, SPART, RFXAP, TRPC4, ENSG00000287477, VWA8, VWA8-AS1, AL138963.4, LRCH1, RB1, RB1-DT, RCBTB2, AL157813.1, ENSG00000289900, PHF11, RNASEH2B, ENSG00000233672, NEK3, VPS36, ENSG00000290856,
ENSG00000250299, ENSG00000273784, CLN5, ENSG00000283208, RBM26, RBM26-AS1, MIR4500HG, ENSG00000235879, ENSG00000289878, SOX21, SOX21-AS1, OXGR1, MBNL2, RAP2A, AL442067.3, STK24, ENSG00000224418, SLC15A1, ZIC2, FGF14-IT1, FGF14-AS2, ABHD13, COL4A2, COL4A1, NAXD,
NAXD-AS1, PRECSIT, ARHGEF7-AS2, SOX1-OT, AL139384.2, ENSG00000235280, ENSG00000289354, CCNB1IP1, PIP4P1, ANG, RNASE4, ENSG00000259171, OXA1L, OXA1L-DT, MRPL52, SLC22A17, CMTM5, ZFHX2, JPH4, PRKD1, ENSG00000287142, COCH, RNU6-8, RPL23AP8, RALGAPA1,
SLC25A21, SLC25A21-AS1, MIPOL1, FOXA1, GEMIN2, RN7SL1, KLHDC1, RN7SL2, AL627171.1, ENSG00000282885, ENSG00000214900, ENSG00000289531, CDKL1, AL359397.1, MAP4K5, ATL1, GNG2, AL365295.1, SAMD4A, ATG14, KTN1, KTN1-AS1, TOMM20L, ENSG00000258658, PCNX4,
PCNX4-DT, DHRS7, PPM1A, HIF1A-AS3, ENSG00000186369, AL390816.2, KCNH5, DCAF5, GALNT16, AL359317.1, SUSD6, SLC8A3, PCNX1, AC004825.2, AC005280.1, MIDEAS, SYNDIG1L, MLH3, ZC2HC1C, FOS, ENSG00000289918, FLVCR2, AF111169.1, LINC02288, ALKBH1,
SLIRP, ADCK1, LINC02328, TTC8, FOXN3-AS1, DGLUCY, GPR68, CCDC88C, CCDC88C-DT, SLC24A4, AL132642.1, IFI27, TUNAR, BDKRB2, ENSG00000258691, EVL, ENSG00000258982, RN7SKP92, ENSG00000258404, LINC00239, RN7SL546P, ENSG00000289207, EXOC3L4, AL049840.5, AL132712.1,
AL512357.2, TMEM179, LINC02280, ZBTB42, JAG2, BTBD6, CRIP1, ENSG00000234402, IGHV3-72, IGHV4-80, AC023310.4, GOLGA6L2, ATP10A, GABRB3, GABRG3, ENTREP2, ULK4P3, LINC02249, LINC03034, OTUD7A, AVEN, ZNF770, CDIN1, MEIS2, AC078909.2,
LINC01852, BUB1B, KNSTRN, AC020661.2, SHF, AFG2B, ENSG00000179362, SLC12A1, MYEF2, CTXN2, MIR4716, GABPB1, ENSG00000244879, GABPB1-IT1, TRPM7, LOC128092252, TIPE3, TMOD2, AC026770.1, TMOD3, PIGB, PIGBOS1, PYGO1, ENSG00000285805, MNS1,
ZNF280D, ENSG00000260870, GCOM1, MYZAP, SLTM, FAM81A, AC009560.1, VPS13C, ENSG00000259251, CA12, RBPMS2, PDCD7, IGDCC4, HACD3, DIS3L, DIS3L-AS1, ENSG00000259347, C15orf61, IQCH-AS1, RNU6-1, ITGA11, TLE3, THSD4, CT62, GRAMD2A,
HEXA, HEXA-AS1, ENSG00000260729, LOC646665, LOC100420930, BBS4, HIGD2B, HCN4, CD276, INSYN1, TBC1D21, ENSG00000260624, LOXL1-AS1, ISLR, CCDC33, ENSG00000275527, CSK, CPLX3, PPCDC, ENSG00000260483, GOLGA6D, MIR631, ENSG00000260235, CSPG4, CIMAP1C,
PSTPIP1, LINGO1-AS3, LOC646938, RASGRF1, MINAR1, ABHD17C, CEMIP, UBE2Q2P6, ENSG00000290946, HOMER2, RAMAC, TM6SF1, AC024270.5, SH3GL3, ADAMTSL3, UBE2Q2P11, UBE2Q2P12, LOC102724135, UBE2Q2P1, LINC00933, ENSG00000291028, AC115102.1, ZNF592, MRPS11, MRPL46,
ACAN, ENSG00000260123, KIF7, ZNF710, IDH2, ENSG00000259685, RN7SL346P, CRTC3, LINC01585, ST8SIA2, ENSG00000289200, ENSG00000259275, ENSG00000259424, LUNAR1, RN7SL484P, ENSG00000259655, UBE2Q2P13, ENSG00000259236, ENSG00000278995, LUC7L, PGAP6, RPL23AP5, DECR2, MIR5587, ENSG00000279441,
CCDC78, MIR662, ENSG00000279136, GNG13, AC009041.1, SSTR5, SSTR5-AS1, C1QTNF8, CACNA1H, ENSG00000260403, TPSG1, TPSB2, UQCC4, CLCN7, TMEM204, MRPS34, EME2, NDUFB10, SNORA10, NHERF2, AC009065.7, AC106820.4, SRRM2, SRRM2-AS1, PRSS30P,
PRSS22, AC003965.2, TNFRSF12A, CLDN6, HCFC1R1, THOC6, IFT38, AC004494.1, ADCY9, TFAP4, UBALD1, NAGPA, ENSG00000262703, SNX29, NPIPB2, MRTFB, MIR193BHG, RRN3, ENSG00000260735, ABCC1, NOMO3, PKD1P5, AC126755.3, MIR3180-3, ENSG00000290383,
NOMO2, TMC7, ENSG00000280265, CCP110, ENSG00000283421, USP31, SCNN1G, ENSG00000260714, SBK1, LOC124903670, NUPR1, AC145285.3, SPNS1, ENSG00000261067, SLC7A5P1, ENSG00000288632, AC009133.2, ENSG00000280607, DOC2A, TBX6, GDPD3, ENSG00000273724, ENSG00000260899, TMEM265, BCL7C,
MIR762, HSD3B7, STX1B, ENSG00000280160, ITGAX, ZNF843, SHCBP1, LOC105371240, TOX3, MPHOSPH10P1, ENSG00000261804, MMP2, BBS2, CPNE2, ENSG00000260148, PLLP, POLR2C, ADGRG1, ENSG00000288753, AC092118.2, AC009107.1, GINS3, AC009118.2, GOT2, ENSG00000245768,
BEAN1, BEAN1-AS1, CMTM3, CBFB, ELMO3, ZDHHC1, HSD11B2, AC009061.1, CARMIL2, GFOD2, LCAT, SLC7A6, HAS3, NOB1, HYDIN, CHST4, TAT-AS1, ZFHX3, FA2H, ZNRF1, AC099508.1, LDHD, BCAR1, CFDP1, AC009163.7
